Organism: Homo sapiens
Source: Enrichr library Rummagene signatures
Set type: gene sets mined from supplementary tables of open-access papers
Resource: https://rummagene.com/

Labelled up (66):
ACE2, ALAS2, ANPEP, ANXA8, ANXA8L1, ASS1, BNIP5, BTNL2, C4BPA, CARD14, CCDC13, CCL21, CD101, CDHR1, CDHR4, CHRD, CLDN4, CYP26B1, CYP2B6, ENTPD8, FSD1, GBP1, GBP2, GBP3, GBP5,
GCOM1, GUCA2A, GZMA, GZMB, GZMH, HBB, HBD, HOXC6, IFNG, IGSF23, IL12RB2, ISG15, KIFC2, MEP1B, MS4A12, MX1, MX2, MYH3, MYZAP, NOS2, OAS1, OASL, PLEKHG6, POLR2M, PRF1,
PTPRR, RBP2, RSAD2, S100G, SCNN1A, SLC14A1, SLC17A7, SLC30A10, SLN, SPACDR, TENT5B, TMEM120A, TMEM140, TRPV6, UBD, UBE2L6

Set: PMC5668291-41598 2017 14568 MOESM2 ESM.xls-Hce Vs Lce Up-Regulated Genes-Gene
Study: PMC5668291
